# muscle cell of abdominal 2 ventral acute muscle 1

Organism: Drosophila melanogaster
Source: Alliance of Genome Resources curated wild-type expression

Any muscle cell (FBbt:00005074) that is part of some abdominal 2 ventral acute muscle 1 (FBbt:00058508).

Genes expressed here (1):
- mtSSB (mitochondrial single stranded DNA-binding protein): (larval stage, protein expression) PMID:1460464

Identifier: FBbt:00000689
Synonyms: A2 VA1 cell
Parent terms: is a muscle cell of A1-7 ventral acute muscle 1; is a abdominal 2 ventral acute muscle cell; part of abdominal 2 ventral acute muscle 1
